Organism: Macaca mulatta
Source: Gene Ontology annotations
Aspect: biological process
Evidence codes: IEA electronic annotation

Genes annotated directly (1):
- CD200 (CD200 molecule): involved in, IEA

GO term: negative regulation of matrix metallopeptidase secretion
Any process that stops, prevents or reduces the frequency, rate or extent of matrix metallopeptidase secretion.
Identifier: GO:1904465
Synonyms: down regulation of matrix metallopeptidase secretion; down regulation of MMP secretion; down-regulation of matrix metallopeptidase secretion; down-regulation of MMP secretion; downregulation of matrix metallopeptidase secretion; downregulation of MMP secretion
Parent terms: is a negative regulation of protein secretion; is a regulation of matrix metallopeptidase secretion
Regulates: negatively regulates matrix metallopeptidase secretion
